PD232611
Homo sapiens, Probes & Drugs

Targets (6):
- ALDH1A1 (aldehyde dehydrogenase 1 family member A1): biochemical pActivity 4.5
- HPGD (15-hydroxyprostaglandin dehydrogenase): biochemical pActivity 4.85
- KMT2A (lysine methyltransferase 2A): biochemical pActivity 4.55
- MAPT (microtubule associated protein tau): biochemical pActivity 4.4
- MEN1 (menin 1): biochemical pActivity 4.55
- PTPN11 (protein tyrosine phosphatase non-receptor type 11): biochemical pActivity 5.35
